GO term: mesonephros development
Species: Macaca mulatta
Database: Gene Ontology annotations
Description: The process whose specific outcome is the progression of the mesonephros over time, from its formation to the mature structure. In mammals, the mesonephros is the second of the three embryonic kidneys to be established and exists only transiently. In lower vertebrates such as fish and amphibia, the mesonephros will form the mature kidney.
Identifier: GO:0001823
Synonyms: Wolffian body development
Parent terms: is a kidney development
Child terms with annotated genes: mesonephric epithelium development (40)
Aspect: biological process
Evidence codes: IEA electronic annotation

Genes annotated directly: involved in, IEA (9):
- BMP4 (bone morphogenetic protein 4)
- BMP7 (bone morphogenetic protein 7)
- FGF10 (fibroblast growth factor 10)
- FGF8 (fibroblast growth factor 8)
- LHX1 (LIM homeobox 1)
- OSR1 (odd-skipped related transcription factor 1)
- REN (renin)
- WNT4 (Wnt family member 4)
- ZBTB16 (zinc finger and BTB domain containing 16)

Further genes annotated to more specific terms (36):
- KIF26B (kinesin family member 26B)
- LOC114673061
- ARG2 (arginase 2)
- HS3ST3A1 (heparan sulfate-glucosamine 3-sulfotransferase 3A1)
- FOXJ1 (forkhead box J1)
- PKD2 (polycystin 2, transient receptor potential cation channel)
- SIX1 (SIX homeobox 1)
- NOG (noggin)
- GREM1 (gremlin 1, DAN family BMP antagonist)
- GPC3 (glypican 3)
- PKD1 (polycystin 1, transient receptor potential channel interacting)
- WT1 (WT1 transcription factor)
- FGF1 (fibroblast growth factor 1)
- SMAD1 (SMAD family member 1)
- WNT11 (Wnt family member 11)
- BMPER (BMP binding endothelial regulator)
- SMAD2 (SMAD family member 2)
- FGF2 (fibroblast growth factor 2)
- PAX8 (paired box 8)
- PAX2 (paired box 2)
- SMAD5 (SMAD family member 5)
- SOX9 (SRY-box transcription factor 9)
- SLIT2 (slit guidance ligand 2)
- TGFB1 (transforming growth factor beta 1)
- CALB1 (calbindin 1)
- EPCAM (epithelial cell adhesion molecule)
- CER1 (cerberus 1, DAN family BMP antagonist)
- HES1 (hes family bHLH transcription factor 1)
- SMAD3 (SMAD family member 3)
- SFRP1 (secreted frizzled related protein 1)
- CRLF1 (cytokine receptor like factor 1)
- FOXD1 (forkhead box D1)
- BMP2 (bone morphogenetic protein 2)
- SMAD6 (SMAD family member 6)
- SMAD7 (SMAD family member 7)
- GATA3 (GATA binding protein 3)
